Organism: Danio rerio
Source: Alliance of Genome Resources curated wild-type expression
Aspect: zebrafish anatomy

Genes expressed here (10):
- sox10 (SRY-box transcription factor 10): (Segmentation:1-4 somites, RNA in situ) PMID:27418670; (Segmentation:5-9 somites, RNA in situ) PMID:32958954
- fscn1a (fascin actin-bundling protein 1a): (Gastrula:Bud, RNA in situ) PMID:27545838
- foxd3 (forkhead box D3): (Gastrula:90%-epiboly, RNA in situ) PMID:9683740; (Gastrula:Bud, RNA in situ) PMID:9683740; 1 more
- cdon (cell adhesion associated, oncogene regulated): (Segmentation:1-4 somites, RNA in situ) PMID:37390228; (Gastrula:Bud, RNA in situ) PMID:39239564
- sp5l (Sp5 transcription factor-like): (Segmentation:5-9 somites, RNA in situ) PMID:30080849
- pax3a (paired box 3a): (Segmentation:1-4 somites, RNA in situ) PMID:31784460; (Segmentation:1-4 somites, RNA in situ) PMID:30513303
- msx1b (muscle segment homeobox 1b): (Segmentation:1-4 somites, RNA in situ) PMID:31784460
- dlx5a (distal-less homeobox 5a): (Segmentation:10-13 somites, RNA in situ) PMID:30889190
- boc (BOC cell adhesion associated, oncogene regulated): (Segmentation:1-4 somites, RNA in situ) PMID:37390228
- dlx3b (distal-less homeobox 3b): (Segmentation:5-9 somites, RNA in situ) PMID:29216270; (Gastrula:90%-epiboly, RNA in situ) PMID:28924386; 6 more

Structure: neural plate border
Region of the neural plate that will give rise to the neural crest. The neural plate border includes progenitors for the dorsal neural tube, the neural crest, and placodes. It is a broad competence domain, established between neural and non-neural ectoderm within which subtle and sequential cell autonomous and non-cell autonomous molecular interactions will progressively define the neural crest fate from adjacent dorsal neural fates.
Identifier: ZFA:0007082
Parent terms: is a anatomical entity; is a portion of tissue; part of neural plate
